Organism: Macaca mulatta
Source: Gene Ontology annotations
Aspect: cellular component
Evidence codes: IEA electronic annotation

Genes annotated directly: located in, IEA (12):
ESCO2, SMARCB1, PBX4, DNMT3A, MAEL, H2AX, HSF5, PLK4, UBE2B, BRCA1, SIN3B, SMARCC1

GO term: XY body
A structure found in a male mammalian spermatocyte containing an unpaired X chromosome that has become densely heterochromatic, silenced and localized at the nuclear periphery.
Identifier: GO:0001741
Parent terms: is a sex chromosome
